Organism: Homo sapiens
Source: Rat Genome Database disease ontology annotations
Evidence codes: EXP inferred from experiment

Genes annotated directly (1):
- TLR2 (toll like receptor 2): EXP from CTD PMID:29253318

Further genes annotated to more specific terms (1):
- CAT (catalase)

Disease: mite infestation
A parasitic ectoparasitic infectious disease that involves infestation of mites belonging to the family Sarcoptidae, Trombiculidae and Demodicidae.
Identifier: DOID:7894
Synonyms: acariasis; mange; mite infestations
Parent terms: is a parasitic ectoparasitic infectious disease
Child terms with annotated genes: scabies (1)
